HP_ABNORMAL_TRANSITIONAL_B_CELL_PROPORTION
Homo sapiens, MSigDB 2026.2.Hs, Human Phenotype Ontology

Abnormal transitional B cell proportion. Abnormal increase or decrease of the transitional B cell subpopulation, commonly characterized as CD27-CD24hiCD38hi or CD27-IgMhiCD38hi, measured as percentage of total B cells in the blood, compared to a reference range for a given sex and age-group. [https://orcid.org/0000-0002-0736-9199, PMID:23731328]

Exact source: HP:0030379

Members (6):
- PIK3R1 (phosphoinositide-3-kinase regulatory subunit 1)
- IKZF2 (IKAROS family zinc finger 2)
- PIK3CD (phosphatidylinositol-4,5-bisphosphate 3-kinase catalytic subunit delta)
- IRF4 (interferon regulatory factor 4)
- IRF1 (interferon regulatory factor 1)
- ARHGEF1 (Rho guanine nucleotide exchange factor 1)
